# regulation of mitotic recombination

Organism: Dictyostelium discoideum
Source: Gene Ontology annotations
Aspect: biological process
Evidence codes: ISS sequence or structural similarity

Any process that modulates the frequency, rate or extent of DNA recombination during mitosis.

Genes annotated directly (1):
- rad50 (DNA recombination/repair protein): involved in, ISS

Identifier: GO:0000019
Parent terms: is a regulation of DNA recombination
Regulates: regulates mitotic recombination
